GO term: positive regulation of nucleotide-binding oligomerization domain containing 1 signaling pathway
Species: Homo sapiens
Database: Gene Ontology annotations
Description: Any process that activates or increases the frequency, rate, or extent of the nucleotide-binding oligomerization domain containing 1 (NOD1) pathway.
Identifier: GO:0070430
Synonyms: positive regulation of NOD1 signaling pathway; positive regulation of nucleotide-binding oligomerization domain containing 1 signalling pathway
Parent terms: is a positive regulation of nucleotide-binding domain, leucine rich repeat containing receptor signaling pathway; is a regulation of nucleotide-binding oligomerization domain containing 1 signaling pathway
Regulates: positively regulates nucleotide-binding oligomerization domain containing 1 signaling pathway
Aspect: biological process
Evidence codes: IEA electronic annotation; IMP mutant phenotype; ISS sequence or structural similarity

Genes annotated directly (2):
- SLC15A4 (solute carrier family 15 member 4): involved in, ISS; IEA
- SLC46A2 (solute carrier family 46 member 2): involved in, IMP PMID:28539433
